Organism: Mus musculus
Source: Mouse Genome Informatics, Mammalian Phenotype annotations of single-gene genotypes

Genes whose perturbation gives this phenotype (39):
- Lhx3 (LIM homeobox protein 3): Lhx3<tm1.1Sjr>/Lhx3<tm1.1Sjr> PMID:21149718
- Sirt1 (sirtuin 1): Sirt1<tm1Mcby>/Sirt1<tm1Mcby> PMID:18335035
- Trh (thyrotropin releasing hormone): Trh<tm1Mmt>/Trh<tm1Mmt> PMID:10628753
- Pdyn (prodynorphin): Pdyn<tm1(cre)Czer>/Pdyn<tm1(cre)Czer> PMID:17456788
- Vgf (VGF nerve growth factor inducible): Vgf<tm1Srjs>/Vgf<tm1Srjs> PMID:10433265
- Gdap2 (ganglioside-induced differentiation-associated-protein 2): Gdap2<em1(IMPC)Wtsi>/Gdap2<em1(IMPC)Wtsi>
- Dio3 (deiodinase, iodothyronine type III): Dio3<tm1Stg>/Dio3<tm1Stg> PMID:16410833
- Cxcr2 (C-X-C motif chemokine receptor 2): Cxcr2<tm1a(EUCOMM)Wtsi>/Cxcr2<tm1a(EUCOMM)Wtsi>
- Slc26a7 (solute carrier family 26, member 7): Slc26a7<tm1Sole>/Slc26a7<tm1Sole> PMID:30333321
- Trhr (thyrotropin releasing hormone receptor): Trhr<tm1Hzg>/Trhr<tm1Hzg> PMID:17666589; Trhr<tm1Bau>/Trhr<tm1Bau> PMID:25490146
- Slc30a10 (solute carrier family 30, member 10): Slc30a10<tm1.1Sommu>/Slc30a10<tm1.1Sommu> PMID:28461334
- Ucp1 (uncoupling protein 1 (mitochondrial, proton carrier)): Ucp1<tm1Kz>/Ucp1<tm1Kz> PMID:12569166
- Tpst2 (protein-tyrosine sulfotransferase 2): Tpst2<grt>/Tpst2<grt> PMID:7964294
- Gcnt4 (glucosaminyl (N-acetyl) transferase 4, core 2 (beta-1,6-N-acetylglucosaminyltransferase)): Gcnt4<tm1.1Jxm>/Gcnt4<tm1.1Jxm> PMID:19349303
- Akt1 (Akt serine/threonine kinase 1): Akt1<tm2.1Mbb>/Akt1<tm2.1Mbb> PMID:22037765
- Ncf2 (neutrophil cytosolic factor 2): Ncf2<tm1a(EUCOMM)Wtsi>/Ncf2<tm1a(EUCOMM)Wtsi>
- Itprid2 (ITPR interacting domain containing 2): Itprid2<tm1Sawa>/Itprid2<tm1Sawa> PMID:19156225
- Pax8 (paired box 8): Pax8<tm1Pgr>/Pax8<tm1Pgr> PMID:14981357
- Ghr (growth hormone receptor): Ghr<tm1Jjk>/Ghr<tm1Jjk> PMID:11395925
- Slc5a5 (solute carrier family 5 (sodium iodide symporter), member 5): Slc5a5<tm1d(KOMP)Wtsi>/Slc5a5<tm1d(KOMP)Wtsi> PMID:28706256
- Runx2 (runt related transcription factor 2): Runx2<tm1Kish>/Runx2<+> PMID:20375239
- Cand2 (cullin associated and neddylation dissociated 2 (putative)): Cand2<tm1a(EUCOMM)Wtsi>/Cand2<tm1a(EUCOMM)Wtsi>
- Pomc (pro-opiomelanocortin-alpha): Pomc<tm1Sora>/Pomc<tm1Sora> PMID:15070780
- Oat (ornithine aminotransferase): Oat<rhg>/Oat<rhg>
- Tshr (thyroid stimulating hormone receptor): Tshr<tm1Rmar>/Tshr<tm1Rmar> PMID:12432094; Tshr<hyt>/Tshr<hyt> PMID:7209519; Tshr<hyt-2J>/Tshr<hyt-2J>
- Ap1g1 (adaptor protein complex AP-1, gamma 1 subunit): Ap1g1<fgt>/Ap1g1<fgt> PMID:27090238
- Duox2 (dual oxidase 2): Duox2<thyd>/Duox2<thyd> PMID:17440044
- Med1 (mediator complex subunit 1): Med1<tm1Rgr>/Med1<+> PMID:10882104
- Crym (crystallin, mu): Crym<tm1Sasu>/Crym<tm1Sasu> PMID:17264173
- Ncor1 (nuclear receptor co-repressor 1): Ncor1<tm1.1Anh>/Ncor1<tm1.1Anh> PMID:21239618
- B4galt1 (UDP-Gal:betaGlcNAc beta 1,4- galactosyltransferase, polypeptide 1): B4galt1<tm1Shur>/B4galt1<tm1Shur> PMID:9013935
- Pnpla7 (patatin-like phospholipase domain containing 7): Pnpla7<tm1.2Murm>/Pnpla7<tm1.2Murm> PMID:36719796
- Thrb (thyroid hormone receptor beta): Thrb<tm1Df>/Thrb<tm1Df> PMID:8670802
- Tg (thyroglobulin): Tg<cog>/Tg<cog>; Tg<cog>/Tg<cog> PMID:3803305
- Ttr (transthyretin): Ttr<tm1Wsb>/Ttr<tm1Wsb> PMID:7806543; Ttr<tm1Wsb>/Ttr<tm1Wsb> PMID:8384721; Ttr<tm1Kymm>/Ttr<tm1Kymm> PMID:19032346; 3 more
- htd: htd/htd
- Duoxa2 (dual oxidase maturation factor 2): Duoxa2<tm1b(KOMP)Wtsi>/Duoxa2<tm1b(KOMP)Wtsi>
- Slc16a2 (solute carrier family 16 (monocarboxylic acid transporters), member 2): Slc16a2<tm1.1Sref>/Y PMID:16709608; Slc16a2<tm1.1Sref>/Slc16a2<tm1.1Sref> PMID:16709608; Slc16a2<tm1Dgen>/Slc16a2<tm1Dgen> PMID:17318265; 1 more
- Thra (thyroid hormone receptor alpha): Thra<tm2Ven>/Thra<tm2Ven> PMID:11731613; Thra<tm2Jas>/Thra<tm2Jas> PMID:11159823; Thra<tm2Ven>/Thra<+> PMID:11731613; 2 more

Phenotype: decreased circulating thyroxine level
reduction in the normal blood concentration of the major hormone derived from the thyroid gland that normally affects cellular metabolism
Identifier: MP:0005478
Synonyms: decreased circulating level of T4; decreased circulating level of thyroxin; decreased circulating level of thyroxine; reduced circulating thyroxine level
Parent terms: is a decreased circulating levels of thyroid hormone; is a decreased thyroxine level; is a abnormal circulating thyroxine level; is a decreased circulating amino acid level
